# cholesterol biosynthetic process

Organism: Danio rerio
Source: ZFIN single-gene phenotypes, by affected structure or process
Aspect: biological process

The chemical reactions and pathways resulting in the formation of cholesterol, cholest-5-en-3 beta-ol, the principal sterol of vertebrates and the precursor of many steroids, including bile acids and steroid hormones.

Genes whose perturbation gives this phenotype (1):
- amfra (autocrine motility factor receptor a): (increased process quality) amfra<re31/re31> ZDB-PUB-230430-37

Identifier: GO:0006695
Synonyms: cholesterol anabolism; cholesterol biosynthesis; cholesterol formation; cholesterol synthesis
Parent terms: is a cholesterol metabolic process; is a sterol biosynthetic process; is a secondary alcohol biosynthetic process
